Compound: p38 MAP Kinase Inhibitor III
Species: Homo sapiens
Database: DSigDB
Evidence: PubChem bioassay activity

Targets (2):
- CSNK1G2 (casein kinase 1 gamma 2)
- CSNK1G1 (casein kinase 1 gamma 1)
